Organism: Homo sapiens
Source: Harmonizome dataset HPA Cell Line Gene Expression Profiles
Set type: cell line
Association: gene-cell line associations by differential expression of gene across cell lines
Measurement: gene expression by RNA-seq

High expression (1385):
BNIPL, IFT25, MED13L, KCTD6, WWC3, MAP6D1, PDZK1, KCTD3, TP53I3, MBTPS1, MON2, TMED2, MED7, SLC49A3, SFXN2, NPEPPS, SUDS3, PTGR2, VIPAS39, POLL, MCCC1, GK5, MFN1, RIBC1, ABCC11,
KDM4B, ACAD10, PBLD, CANT1, SUOX, UFL1, TMEM141, SERPINA6, WDR26, DHTKD1, COX15, TRAPPC4, C11orf65, LRSAM1, MRPL49, ALDH9A1, SPA17, PRLR, AMFR, ZNF552, RAB18, DEGS2, LRTOMT, DPH6, SPAG16,
SLC39A9, REEP5, TIRAP, ALDH6A1, MFSD11, TOB1, C9orf152, COPA, NCBP2, SNX19, OGFOD2, ADHFE1, ADPRHL1, STYX, SGK3, B3GNT4, MISO1, ABCF3, SCUBE2, ELAPOR1, TM7SF2, PRDM11, DLG2, P2RX2, DCUN1D1,
BTG1, PCDHA1, PIGM, LRRC46, STC2, PTGER3, ANXA9, COPZ1, ADCY10, VPS26B, ARL3, ARMH3, GPR107, TRPS1, NHERF1, DNAJC14, CARD14, PFN4, DDX31, LCA5L, TESMIN, GPR37L1, RAB1B, GHR, TSPAN13,
PHYH, FBRS, LURAP1L, PRPF40B, IRX5, ACOT1, LYRM9, ZMYND10, IARS2, PPM1J, TKFC, ANGEL1, EIF2B5, AMZ1, SEC62, NUDT17, PIGX, FXR1, VPS8, NDUFB5, DTWD2, DRC12, PLEKHH3, TTC17, HYLS1,
PIAS3, ERI2, OSBP, ETFBKMT, NAGLU, EPM2AIP1, DVL3, TMEM267, MTFR1, COQ5, EPS15L1, CSAD, FOXRED1, DNALI1, RANBP3L, CUL5, SPPL3, CPAMD8, PXMP4, TRIM17, PGCKA1, VPS28, CCDC191, TTC12, MYRFL,
SLC35D4, PAK2, DNAJC19, COMMD9, GPBP1, MINDY1, RNF26, WDR31, DCAF6, RGL2, TCTN2, NEK5, HLTF, CNOT12, PRKAG1, VPS37C, ISCA2, PLEKHD1, PPP4R4, CREB3L4, ARHGEF38, SDF2, ARFGEF1, KIFC2, GOLGA1,
NPIPB15, ESR1, TGFB3, MTARC2, COG4, RAPGEFL1, PARD6B, HGSNAT, TMEM218, TMEM79, TMEM134, MAGEF1, NUBPL, XBP1, LSM12, DLST, IL17RC, ZBTB42, NUDT12, CIMIP2A, TOM1L1, PIH1D2, ADCY9, KDM2A, PEX6,
SDHC, C21orf140, IQCE, AGR2, VPS9D1, NAALADL2, ARL1, SYCP2, DCPH1, NIT1, RALGAPA1, COQ6, DYNLT2B, SLC50A1, CEP70, HIF1AN, DERA, ARHGEF19, MGP, SHOC2, UBE3B, REEP6, SUMF1, TMEM138, ARFGAP2,
ACAD8, ELMO3, HILPDA, MC1R, GAS8-AS1, KAZALD1, GRINA, HDAC11, ANAPC7, OAZ3, PCDHGB1, TCTN3, TCTN1, MYNN, LRCH3, PABPC1L, PFKFB3, RDM1, TSR2, ECT2, PCP4L1, TMEM139, ACOT2, RUSC1, RABEP1,
SPIRE2, LMO4, PDCD6IP, SCYL2, VEZF1, KLF8, GRPR, PUS3, GFM1, TMEM106C, CXCL12, FCSK, PCDHGA1, RACGAP1, TRPV6, DPAGT1, MTHFSD, RERG, SMCO3, WBP1L, RBSN, ARPC3, ALKBH1, AKR7A3, EFHD1,
GSTZ1, POLR2H, NUMA1, ARID3C, MRPL43, ZER1, JPT2, PIERCE1, TRIM32, DNAJC17, LDB1, SURF1, JMJD7, SLC35A2, BBS1, RAB14, C11ORF48, OXLD1, ABCA12, EI24, IVD, FAM161B, IQUB, EHF, SHARPIN,
VAV3, TCEA3, PKD1L1, LDAF1, MAFA, MUC1, LDHD, PRKCI, ZDHHC7, PIGZ, RECQL5, FKTN, IGSF5, GLIPR1L2, MARK2, INPP5J, TRIP11, AP2M1, RAB5B, NECAB3, COPS5, XYLT2, UVSSA, OLFML3, EXD2,
OPA1, POLR2G, CORO1B, PDHB, DNAJC30, RABEP2, ITPK1, ARHGAP1, PCDHB13, ZW10, CCDC125, HSD17B1, SPRYD4, PCDHB17P, SLC61A1, GOLGA2, TTC39A, PEX16, PRSS27, HSF4, KRT23, UNC119B, GGPS1, SPDEF, HARS2,
TMEM129, PTPMT1, SENP2, ACTL6A, ADCK1, RBBP8, GATA3, GSE1, MRPS18B, KATNIP, UGCG, DORIP1, WDR55, CNTD1, KCNK2, ENO4, LSG1, RHPN1, RBBP7, RUNDC1, IFT43, MED6, DELE1, H2BC8, TEFM,
MPP7, SRGAP3, TPRN, TSFM, LRRC73, VSIG10L, DNAL1, RNF135, TBC1D12, ASB8, GREB1, TMEM254, PIP4K2C, MVK, GID8, LARGE2, GRTP1, ZNF512B, FYTTD1, MIEF2, CRABP2, PCDHGA5, CFAP157, NOXA1, IFT88,
FKBP3, MYORG, BKGD, C5AR2, ACOT4, FSCN2, GPKOW, ZNF687, ATP5PD, LRRC56, GSTM5, RTN4RL1, MPC2, CSKMT, AKAP10, NIPSNAP2, PCYT1A, FKBP4, SYAP1, TTC8, GNMT, DNAJC28, CYP4X1, POC1B, SMCR8,
GSTM3, ZNF839, IQCH, MANBA, TLCD2, SLC66A3, BCAS4, TMPRSS13, ALOXE3, ATXN7L3B, ABHD1, ZNF664, CACNA1I, MBOAT1, DSTN, TMBIM4, TJP3, ARRDC1, PCDHB8, FUNDC1, RABGAP1, TMUB2, AKT1, SPTLC2, MB,
UPK3B, EIF4A2, YIPF1, TEN1, COMMD2, PARL, ZNF16, C12orf43, C2CD2L, SLC46A3, BAHD1, SLC25A18, PNPLA7, RARA, CERS2, IFT122, COASY, IBA57, SULT2B1, CRCP, RBM4, ABCA3, GOLGA4, TMEM175, FAM184B,
RMDN1, ACP2, PSMD5, CCDC170, TRPV1, NOL3, PRODH, TFRC, NDUFS2, SLC16A8, ATP6V1H, CACFD1, NCAM2, H3C6, SLC40A1, PTP4A2, EPN3, ARL6IP1, FBXW2, MAPT, EHHADH, WDR53, PIGS, SMUG1, PRR15L,
RORC, HMGCS2, SNRNP35, CWF19L1, ENTPD8, DUSP3, EAPP, AP3M1, LIMK2, FRS2, ABCA2, ATP5MC2, TMEM25, COG1, HOXC10, CRAT, PPP6C, IL17RB, HEXD, EXOC3-AS1, FBF1, SSTR2, NFRKB, GBF1, PLPP5,
CYS1, PCDHGA7, BCDIN3D, DLG1, COPB2, SNAP47, FUT2, WIPF2, TIMM17B, CS, USP30, SEC14L5, PCDHGA10, ODAD3, ATP2A2, FAM110A, CIMIP5, OXSM, PCNX3, NEK10, BBS10, PLIN5, BLVRA, MED19, PEX11B,
CDV3, TSPAN31, NABP2, DNAAF8, MMAB, VPS45, CLN8, GIN1, FRA10AC1, ZDHHC11, IFT80, PLK2, VXN, DRC9, SLC24A3, TYRP1, RNPEP, CLMB, YBX2, ELP4, SMARCD2, LRRC75B, METTL27, FAM114A2, DAGLA,
TIGD6, ELL3, FBXO45, FPGT, JAK1, ALG10B, MRPS14, SPACA9, NEK8, DAB2IP, RPS6KB2, CHMP1A, ARSG, MLX, DARS2, ABCC6, ACTR1A, PACSIN3, NFIA, ALG3, TBCCD1, PITX1, LNPEP, AMN1, CHURC1,
CFAP57, IL17RE, SYNGR2, WNT10B, CCS, TMC4, MAGIX, TTC39B, PIGQ, LMLN, SH3BGR, CFAP206, FBXL8, USP21, PRORP, CIPC, SERPINA1, DOLPP1, TMBIM6, NUDT5, CISD3, ZFYVE19, MPP2, VPS33A, GFUS,
CCDC183, HARBI1, AKTIP, ACTR10, RETREG3, ZFPL1, CDC73, NELFCD, RAB25, LINC01545, MTCH2, RELL1, MRPL47, ESRP2, PLEKHS1, TMEM223, TRUB2, PYGO2, NCKAP5L, ARHGEF17, CCDC148, SYNE4, VSIG10, DOK7, GAA,
PREX1, CPSF2, VPS11, TLR5, ERG28, PTPA, CYB5A, SEC24C, LETMD1, AKR7A2, OTUB1, MLYCD, CYB5D2, SCFD1, GNPNAT1, ERLIN2, CCL28, PDCD4, AZGP1, FRAT1, IFT46, DOLK, SIAH2, MTCL2, VDR,
OLFM1, TMEM67, CCNO, CEP295, DKFZP779L1853, ADCY6, ANKFN1, FAM131A, WDR73, CLBA1, IFT140, WDR90, DCAF5, POP5, MRFAP1, ACBD4, SEC16A, ZNF32, MYRIP, IGFBP5, SMYD2, ZNF639, ANO10, GOLGA5, GPT,
NDUFB4, GLI4, TLCD1, ZBTB40, TCF7L1, HINFP, MIF4GD, SLC25A35, SEPTIN8, SCYL1, PNMA1, H4C15, VPS52, IRX3, CPT2, STX19, PACSIN1, MCEE, CHLSN, MRPL45, STARD10, NPNT, EMSY, CDNF, SOWAHA,
C11orf52, CDC42EP4, PCDHGA6, CLDN3, KLHL12, LRRN2, TMX2, OTUB2, GRHL2, CD46, FBXO32, CNNM4, DECR2, SNCG, URM1, KIFBP, HID1, PPP1R13B, MAP3K13, EPS8L1, ZNF485, LIN28A, SAMD15, ZNF703, PCDHA3,
POLI, GLE1, FAHD1, CAB39L, SLC39A11, SLC39A7, ERGIC2, CIMAP3, ALG1L1P, ERBB4, RNF13, TMED10, GASK1A, ST6GALNAC2, EDF1, SRP54, APOD, SUMF2, STT3A, FAM186A, SF3B4, ZCRB1, LRRIQ4, ANXA6, H2BC4,
OSGIN1, FBXL18, ACAP2, INTS5, SYT12, BLZF1, ADGRB2, EDN1, ACOX1, SEC22A, TTC14, ZNRD2, PIGO, TMEM135, KDM7A, PDZD2, HSPB1, PADI2, SPEF2, TOR2A, NAXE, TECPR2, CFAP126, GSTO2, JPT1,
CTPS2, DAAM1, METTL23, SULF1, CLU, ZBTB41, PPIAL4D, SIDT2, FOLR1, TRMT5, RHOV, PTCD2, CDK5RAP2, SLC22A23, CATSPERZ, TNS2, DHRS13, ATOSA, POLDIP2, ZNF396, BBOF1, HPS6, BROX, WDR5B, FMN1,
MICB, HPN, PRRC2B, RFC4, MAGED2, AXDND1, CHRNA5, HOXC11, ARTN, CFAP263, RAB11A, MPP3, FBXW4, NDRG3, SAYSD1, ERAL1, TRIM8, CCDC120, CCDC24, PYCR3, MIR3654, TAF1C, NRBP2, MRRF, NUDT16,
ZNF732, MKS1, RBM20, H2AC8, EIF2AK1, SELENOP, ATP6AP2, KREMEN2, PIGW, SNAPIN, CCDC6, DPH7, NUP85, NLRX1, TESK2, MXD4, RHOT1, LRRN3, SIAE, ARF3, PRRT1, HCFC2, CCDC43, TSPYL1, PAQR6,
FAM111A, GAGE12G, TMEM9, DDR1, SSNA1, COG7, SATB1, TMEM126A, VTCN1, MEN1, FOXD2, ORMDL2, SLC51A, UQCC3, PLEKHG4B, DYNC2I2, GAGE12F, AS3MT, ENSA, PMPCA, EFEMP1, MRPS11, HIPK3, GGCT, ZNF812P,
MYBL1, NDUFB11, CLDN24, NOD2, SLC2A4RG, USP13, EHD1, UBE2W, ATP6V1G1, GTF3C4, TRIM3, SYT7, MDH2, ZNF410, H2BC12, LRRC14, ABCD4, AAR2, ATP6V1A, VEPH1, MMEL1, TP53I11, NCAPD3, POMT1, GAGE1,
RAD23B, ARL4D, BRF2, APRT, PPDPF, ARHGEF39, MRPL22, NIPSNAP3A, COA3, PDK2, CHCHD1, MAPK15, ANKRD22, NGEF, CKMT1B, UBXN2B, DIABLO, FJX1, RBM24, SMARCC2, METTL15, NFYB, IPMK, G6PC3, RFNG,
SLC39A2, GAGE2E, AIFM3, ADAMTS13, AGGF1, GRAMD2A, YIF1A, ZNG1E, TMCC1, GMEB2, TNFSF13, ZNF385A, SRPRA, TENT5B, RAB3D, TMEM203, CKMT2, RNF114, FOXA1, BAIAP2, MLH1, SRSF9, GAGE12J, CD34, TNK1,
GAGE2D, DRC4, STARD13, BICDL2, SLC9A2, STX5, JMJD4, STPG3, SYNJ2BP, NUPR1, MKRN2OS, DNAI7, RIPOR3, PSMC6, DPH1, GORASP1, DDAH2, VDAC3, DENR, B4GALT1, ASAP3, GP1BA, HIP1R, DHCR24, H4C14,
PDXDC1, JPH1, ENDOV, TPRG1, RAB5C, CUEDC1, CPEB3, RTN2, ABAT, NINJ1, HIP1, MRPL38, GSS, B3GALT4, PPP6R3, RWDD2B, KATNAL2, WNT4, TBC1D13, CDK3, PRRG2, LTAP1, CFHR3, LACTB2, TUBB3,
ALAD, TMEM120B, SLC35A1, FOXP3, NMRAL1, PEX11G, ANKRD42, YTHDF3, ZG16B, GAGE10, ZMYND11, SRSF6, ENTPD5, YY1AP1, NEIL1, ARHGEF37, EXOC3, TRPV3, NECTIN4, ELOVL3, PTK6, GPHRA, DPF2, ZBTB45, TUBB8,
CRISPLD2, EIF2S1, SEMA3F, COQ4, ARHGAP40, RPL35A, RPUSD4, SETD9, NPDC1, KCNK6, SCIN, MRPS16, PMS2, NUMB, TMEM184A, TMTC3, TLE2, GSTT2, SAXO4, MYO5C, BCAS1, INHBB, KCNC3, PLAAT3, RAB6C,
PSEN1, PPA2, CIAO3, SYS1, ATPSCKMT, FLYWCH2, GEMIN8, SLC29A2, RUFY2, SENP5, ACAD9, APOO, TM9SF3, PAIP1, TMEM116, PUF60, VEZT, PPP2R5E, CALCOCO2, RSPH1, TMEM45B, GAGE12I, PCGF2, ATL3, ECE2,
SH3GLB2, C1orf56, SPTBN2, DLX3, DTD2, CA12, RNF208, ABHD11, TUBG2, JDP2, LHX4, FBXL9P, HEATR4, CCDC22, SNW1, THSD4, UQCRC2, PRUNE1, SLC11A2, SYT15, SDHAF2, SLC35E2A, SSH3, CAPN13, NUDT7,
GGT6, CLIC3, SLC4A7, ZNF707, ATP2C2, SELENOM, SLC75A1, PMVK, FBXO16, NR5A2, PKP4, H2BC7, KIN, TOR1B, METTL2A, GOT1, ERBB3, NAAA, NEURL1B, CYB561, CKMT1A, CHD5, MCCC2, CPT1A, GSTT2B,
CEP290, ALOX15, DDX55, TMPRSS2, GAGE2C, ALDH4A1, NEK2, MRPL58, PDE6A, ARFIP2, H2BC26, HFE, GRIK3, ZNF440, GPR156, ANKHD1, SLC25A29, MATN3, PLEKHH1, GRHL1, ACCS, CTSD, LASP1, OLR1, TMEM179B,
TNNI2, PARG, GAGE2B, MYO19, NAA30, TRAPPC6B, TNK2, MPI, ADRA2A, SLC2A6, P2RX4, FLT4, SYT8, SLX4IP, LRRK2, PRPH, GALNT4, BRF1, PCDHGB4, KLHDC9, OGA, PHEX, FAM177A1, PDHX, DGCR6,
BLTP2, CDPF1, MANSC1, ZNF605, PADI3, THNSL2, CXCL16, ADIRF, RAPGEF3, ARID4B, ABCB9, TBCE, GRID2IP, PGAP2, PARD6A, COX16, AK8, TC2N, EMP2, CATSPER2, KIAA0513, ZNF750, FLVCR1, PPOX, GPD1,
MTERF2, ATP6V1C2, USP43, LRRC24, ENTPD2, ANAPC2, PIEZO1, ADK, CRADD, RELA, UBOX5, SIDT1, EEF1A2, KRT19, NTN1, RASGEF1A, COL12A1, FAAP100, ALG8, MSL1, TBC1D30, ZC3H3, ATF7, H3C4, ST14,
C8G, APPBP2, TNNC1, RHOD, PPFIA3, ORAI1, GAPVD1, TPBG, LMX1B, MORN3, KLHL11, ZFC3H1, PCDHB16, AGBL2, CLPTM1L, APOE, USP54, NHSL3, TUBG1, EPHB3, BGLAP, CSNK1D, HR, MRPL24, VPS29,
SHPK, ARCN1, ACTN2, CT45A3, UBQLN4, EXD3, TMEM106A, DNAJC25-GNG10, HMMR, LINC02908, PPM1K, EGR3, EIF4H, GINS2, CLIC6, LCN12, RAB40C, CALCR, ODR4, SCNN1D, MAN1B1, S100A1, ZNHIT3, GOSR1, TNFRSF10C,
UCK1, TMT1A, SENP8, ROGDI, BOD1, RGL3, TEX9, ZNF418, PIK3CA, DUSP8, L2HGDH, NRARP, STEAP2, PLCD3, ARMC1, RAB4B-EGLN2, RHBDF1, CNOT6, PCED1A, BLOC1S2, ZMYND15, DSN1, SPTSSB, CTF1, UBA1,
FBXO3, C17orf75, S1PR5, GNB4, DAG1, NOXO1, HNRNPF, STC1, H2BC21, SH3YL1, FZD4, TFAP2C, DLG5, OSTF1, FAM8A1, TMEM68, ATF6B, PCBD2, CDC50B, EVPL, DNAAF19, AR, ESPN, PHKA2, BLTP3B,
KRT10-AS1, LLGL2, PXMP2, SLC9A8, CMYA5, HPX, HSDL2, KLHL28, LRRIQ1, B9D1, PCDHB5, UBXN7, ZNF467, SGSM2, IGFALS, ZC3H14, SCAI, CD47, NF1, GSDMD, COXFA4, BDH1, TNRC18, GTF2H3, EIF2B2,
ZFYVE21, AHCY, ZNF778, TMEM268, SP1, H2AJ, CELSR1, ATP5F1C, SPMIP5, SLC5A5

Low expression (892):
TPH1, RASGRP3, APLF, HIC1, AKAP3, RPS6KA3, CDCA7, BST1, PRH2, AOX1, SLAIN1, ANKS6, PROX2, GPX1, LPIN2, FZD6, TPM4, H2BC11, PM20D2, PLK3, ARID1A, ANKH, PIP4P2, FOXN2, GLS,
ARID5A, ECHDC1, MBLAC1, BICD2, SPEN, CUL1, SLC35B4, ITPRIP, PARP4, NOM1, FASTKD1, VDAC1, ETV5, YBX1, SESN3, TEX10, IFNAR2, ADCY7, GADD45A, RTCA, CAB39, GRK5, RNF220, DISC1, CASP10,
SEM1, AKAP9, UPK3BL1, KTI12, LIMS3, ZNF526, HSPE1, MED23, TMEM140, CYP3A5, CPAP, FBXO11, GPR3, PHB2, SND1, POLR2J3, SMC6, POLR2J2, GPR75-ASB3, PDIA6, PLGLB1, CTPS1, TLE4, NLRC4, PLEKHB2,
RNF113A, IER2, STIM2, BAX, EVA1B, MYOM1, TMOD4, IL2RG, H2AC11, CGAS, C6orf52, KIF26B, CELF6, TOGARAM2, ALDH8A1, CAV2, SLC2A14, TRPV2, SH2D5, RECK, STARD7, ZNF684, RNASEH1, ZNF394, CDK6,
USB1, ZNF384, SH3TC1, DUSP7, FTL, TPI1, LIMS1, CLASP1, ADAM17, SOCS5, WDR43, CEMIP, PLEKHM2, ZSCAN25, MITD1, CWC22, SOCS2, LSM6, XRCC2, KDM3A, GANC, TICAM2, KCMF1, UBR4, NOL8,
UPF3B, USP34, LRP8, EPB42, PAQR8, MTHFD1L, PHC1, TAS2R14, PIKFYVE, CD320, WBP11, FAM135A, NAB1, RANGRF, MACF1, TRMT44, ATL2, M6PR, AGPS, MAP7D3, MAGED4, PRUNE2, NEFH, PIWIL2, PROZ,
SDHAF3, PKDREJ, DLL3, ALDH1A1, PLB1, EYA4, SRPX, MAGED4B, TUBA3D, MOXD1, SHC4, SCN5A, BMP6, TBX15, PRR5L, ZNF484, PARP11, ACSL4, ZDHHC2, PABIR2, CCDC150, ABCC2, NCAPD2, LINC03124, TRIM35,
DDX47, ZNF319, ANAPC1, RGPD6, KLHL2, HSD17B11, SLC18A2, PHTF1, TANK, MAFG, AKAP8, TSLIG1, INPP4A, OTUD4, NOP2, RGPD4, IGBP1, ZUP1, IRAK1, TBPL1, SRSF4, GSTP1, PABIR3, TGFBR2, KLF13,
CMTM3, OXCT1, MTRF1L, USP5, TRRAP, NUP50, OSBPL8, RHEBL1, PRR4, RIF1, CMPK1, ZNF800, GCNT1, RSBN1, PRPF38B, DNM3, ACTR3, CCDC136, THOC5, KMT2E, HDAC4, MCFD2, FBXO48, IFRD1, LRRC8C,
RGPD5, SAMTOR, FBXO30, LDHB, LINC02693, CSNK2A2, TNFSF4, DPP9, RTTN, MRPL51, C2orf42, DGKD, AGFG1, QKI, ABCF2, SOS1, NLRP11, ANKRD33B, ZCCHC18, POPDC1, P2RX6, ALOX5AP, LBX2, CNKSR3, ATP8B4,
DNAH11, BATF3, RUNX3, GMFG, KLB, CCBE1, RBFOX3, NHS, IL21R, WIPF1, CBLL1, B3GNT5, GTF3C3, PPP3R1, EPC2, BORCS5, MFF, APOLD1, SH3PXD2A, BMP2K, SUPT7L, EYS, NCOA7, EML4, ZNF212,
FCGBP, SELENOF, WTAP, MPV17L2, CBFB, CDR2, HAUS7, DNAJC18, ZBTB20, BCL2, PPP1R12C, RGPD1, YRDC, RGPD3, ABCC4, AOC3, STAG2, FOXJ2, CCDC28A, PAPOLG, NDUFA9, KXD1, CCNQ, RLIM, LOH12CR2,
UBE2E3, RBM48, DGUOK, CHD1, CAPN3, FBXO7, PCGF1, RGPD2, BCL2L15, DSE, CLEC2D, RORA, TMEM91, SMCHD1, EMILIN1, APOBEC3C, URI1, SLC7A1, SYNPO2, ZNF653, EIF5B, IWS1, INSIG2, LPIN1, FERRY3,
KIF3C, IFFO1, NLRP1, MEF2B, MDN1, DKC1, P3H1, PLEKHM3, TMEM117, HELB, SLC16A1, TOE1, SACS, PPP4R1, SLC71A3P, FYN, SH3BGRL3, ANKLE1, ST20-MTHFS, EID2B, BTG3, SLC4A4, FSCN3, MYOM2, LPAR5,
NRXN2, ITGA9, NAP1L5, CUBN, ADAMTS9, ZDHHC8, RP1L1, CHADL, MCTP2, FGF7, TNFRSF19, CEND1, MEI1, EVI2A, DACT1, RAB40A, GHRL, GPBAR1, ALDH1L1, MMP19, NNMT, CYREN, SMOX, LIN28B, TES,
FMC1, CCDC82, EPDR1, EMG1, HK2, RANBP2, ZNF746, LYZ, TNPO3, ACTR8, WDR3, MCMBP, RBM28, MCM7, ACSL5, LOXL2, ZNF428, IGF2BP3, NDUFA1, CCNB1IP1, TARS1, ATP11C, MEX3B, PSMD14, ZNF579,
PDZD8, TRMT1, CENPP, RANBP1, YWHAH, LPCAT3, RGPD8, WDR12, PKNOX1, ADGRF3, PLK4, HDAC8, ACYP2, ETS1, MSANTD3, PTPRB, CHD4, ZC3H15, C12orf57, ORC6, SF3B6, SPATA24, MATN1, GNB1L, METAP1,
GNB3, TWF2, YJU2B, PGK1, FARP2, TSHZ1, SLX1B, LTV1, SP3, ALMS1, MKLN1, DNMT1, PGM2L1, RASSF2, OGT, DNAJC2, MRPS18C, ZNF337, TAF1B, VMA21, FABP5, MINDY2, ZBTB18, HTATSF1, PRSS12,
SUPT16H, LAMTOR5, NCAPH, TIAM2, CEP76, NUP205, COL8A1, ANKDD1B, AMY1A, FCER1G, GIPC2, COL14A1, RAB33A, CA2, KCNE5, GRAP, ACVRL1, MYO1A, AMY1C, CACNA2D4, XDH, TOX2, LRRC19, CPNE5, ANGPTL6,
ST8SIA4, LY96, LANCL3, CALCRL, PPARG, FNDC10, KLHL41, TRIM71, ENPP2, CYP20A1, KBTBD8, SCLY, ZNF519, ODC1, CSTF2, GLA, TMEM158, RAD54L, UPRT, SLC41A3, PEAK1, LSM10, INPP1, C1S, SGPP2,
AKR1B1, RPP14, EYA3, GNL2, ANKZF1, ASPRV1, ITGB1BP1, CIAO1, ERICH1, PHRF1, SH3KBP1, TMEM39B, PDGFRB, CHAF1A, BUB1, USP48, PLGLB2, WDR33, STMP1, TBC1D2B, SGK1, DNAJC10, SOCS1, UFD1, SFXN5,
KATNB1, PALM2AKAP2, B3GNT2, CLK1, LRRC8D, SGTB, SMC3, CCDC18, HACL1, BRWD3, IFNGR1, DDA1, ZNF789, SLX1A, MAP7D1, PIGF, TBX19, TENT4B, ABHD17B, BHLHE41, CORO7, ZEB1, NUP54, CEP68, PPP3CC,
PPIH, BIRC6, ORC1, UBA2, ZNF275, TAF1A, TUT7, RELT, ING3, MECP2, SLC9A6, CPSF3, CNOT9, NEMP2, ARK2N, LSM7, ISG15, TTC21B, NOL6, MGAM, CCDC68, FPGT-TNNI3K, AMY1B, RNF182, LONRF3,
CASS4, RRAD, PTGS2, IFI44L, CNRIP1, S1PR1, BICC1, TMEM74B, GCNT3, CDRT15P3, PPP1R16B, ARHGAP6, PTPRR, MPZ, SLC26A7, CD226, COCH, CYP4F11, SIGLEC10, TMEM163, C8orf88, NACAD, EVI2B, PDE10A, ETS2,
IQCB1, THOC2, BAAT, TGFB1, MEMO1, KIDINS220, TTL, MUSTN1, ING1, NHEJ1, SLCO4A1, DCAF4L1, DEDD2, GAL3ST4, BZW1, BOD1L1, MRPL33, FAM32A, AKAP19, NCAPG2, KLHL29, UQCC1, LARP7, UXS1, POTEF,
EBNA1BP2, RHEB, ATXN7L2, PDK1, SNRPD1, PSD3, NR4A3, CHIC2, ZNF575, PPP5D1P, EFHD2, TMEM198, SEC24D, ASPHD2, PITPNB, HSPH1, SVBP, MXD1, RNF138, TRABD2A, GAR1, CDC37, LRP2BP, PSMB2, SLC2A1,
UBE2H, CSDE1, CACNB2, TRIB2, PLXNC1, TAF1, MTERF1, IL2RB, AGTPBP1, PPM1G, TAPBPL, CLDND1, AMMECR1L, INVS, SIKE1, LNP1, PIP4K2A, ZGRF1, WRN, ASMTL, YIF1B, RAP1A, RGS2, PUM3, CLEC4A,
REPS1, SLC26A4, ADCY3, ALG13, CLPP, ZNF714, COX7B, SNRPG, RRP9, NUP58, GTF2H1, SNRK, ZFP36L2, LRIG2, MAGOH, ZNF75D, C19orf12, ZZZ3, NBAS, HEYL, FCGR2A, SLAMF7, ASB2, SELL, VSIG2,
ITPRIPL1, HSD17B13, ARHGAP9, NRXN3, MCF2, WNT10A, VWDE, SHANK1, IPCEF1, RCAN2, HENMT1, C11orf42, ALDOB, SLC2A5, SMOC1, LXN, SMCO2, MUC13, ADAMTS14, ST8SIA5, ABCD2, LYL1, LRRN4CL, TTC9B, KCNJ15,
KSR1, TRAPPC3, DGCR8, CDKL1, MTCL1, FANCL, ST7, FKBP7, VBP1, TPST2, DCP1A, DDX18, PDXP, BAG2, WDR47, RSPH10B2, TRIM21, POLR2F, ZNF195, ZDHHC18, LRRC17, CLSPN, SLC5A3, H4C3, AGPAT5,
ANP32B, RHOBTB2, SERBP1, GTF3C2, ZNF644, TRIM38, VAMP1, AMPD2, HIRA, C9orf85, SERPINB8, NUS1, ZC3H12B, CDK19, CTSC, CPS1, EHBP1, CREB3L2, ICA1L, ATAD3A, CISD2, PABIR1, JAG1, MAGOHB, FKBP1C,
NECAP1, ZKSCAN7, SEH1L, FBXW7, CAD, MTPN, SAAL1, ZNF22-AS1, DPYSL2, CHCHD3, HEXA, OPA3, ROBO4, IRF1, MUTYH, MTF1, UGGT1, LONRF1, PLAG1, RIMBP3C, CD99L2, RAB11FIP2, RASGRF2, CREBL2, INTS10,
ASF1A, MRPL50, SESTD1, BTBD19, ARPC2, MAD2L1, NAE1, CAMK2D, RAB2B, BBIP1, NASP, POT1, SYT11, DPH2, ERI1, ZNF749, MTX2, UBE2NL, EIF3G, PTAR1, ZNF175, FAM89A, CCT7, GNB5, EMP3,
ZSCAN5C, RIN3, CCDC88A, ZDHHC14, TOMM5, RFK, TMEM131, FAM20A, CRIPT, BLM, HDAC2, AKT3, PCGF6, KPNA3, ESS2, PSMD13, GID4, NAA10, SLC35G5, ERVW-1, PCSK9, LRRC66, TNFRSF8, AK5, CCDC38,
NUDT11, TEX29, WDR17, CD247, NTRK1, NUP62CL, P2RY1, CES1, TAF7L, PYCARD-AS1, IL12RB2, TMEM156, GDA, TACR1, LRTM3, GUCY1B1, GLI2, TXK, AKR1B10, APOA1, KCNN3, PITX2, SCN2A, MTRNR2L1, ACTG2,
PRDM8, PLAC9, IL18R1, TG, ALB, IL1B, HLX, CD33, LILRA6, CYP19A1, DENND2A, PRKCB, IRAG2, PRPS1, CCNYL1, PGAP4, MGAT5

Gene set: t47d
